Disease: Microtia, third degree
Species: Homo sapiens
Database: DisGeNET, all sources
UMLS: C4021174
Class: Anatomical Abnormality

Score 0.1 to 0.3 (10):
CDC6 FANCB ORC1 ORC4 CDC45 ORC6 TCTN3 GMNN CDT1 TWIST2
